Rab2b
Mus musculus, miEAA, miRTarBase mature

microRNAs (3):
- mmu-miR-489-3p
- mmu-miR-742-3p
- mmu-miR-425-5p
